Organism: Schizosaccharomyces pombe
Source: PomBase single-locus phenotype annotations
Further genes annotated only to more specific terms: 571

Genes whose perturbation gives this phenotype (9):
- lsd1 (histone demethylase SWIRM1): lsd1delta (deletion, transcript expression level) PMID:17440621
- lsk1 (P-TEFb-associated cyclin-dependent protein kinase Lsk1): lsk1delta (deletion, transcript expression level) PMID:20605454
- mas5 (DNAJ domain-containing protein Mas5): mas5delta (deletion, transcript expression level) PMID:24146635
- mdv1 (CCR4-Not complex subunit Caf4/Mdv1): mdv1delta (deletion, transcript expression level) PMID:22737087
- not2 (CCR4-Not complex subunit Not2): not2delta (deletion, transcript expression level) PMID:22737087
- not3 (CCR4-Not complex subunit Not3/5): not3delta (deletion, transcript expression level) PMID:22737087
- rpb1 (DNA-directed RNA polymerase II subunit Rpb1): rpb1-CTD-S2A (amino_acid_mutation, Not assayed or wild type, transcript expression level) PMID:20605454
- ssa2 (heat shock protein Ssa2): ssa2delta (deletion, transcript expression level) PMID:24146635
- sty1 (mitogen-activated protein kinase Sty1): sty1-K49R (amino_acid_mutation, Overexpression, transcript expression level) PMID:26697385; sty1+ (wild_type, Overexpression, transcript expression level) PMID:26697385

Phenotype: altered RNA level during vegetative growth
A cell phenotype in which the amount of RNA measured in a cell differs from normal when the cell is in the vegetative growth phase of the life cycle. Total RNA or a specific RNA, such as the mRNA transcribed from a gene of interest, may be affected.
Identifier: FYPO:0001326
Synonyms: abnormal RNA level during vegetative growth; altered cellular RNA level during vegetative growth; altered transcript level during vegetative growth
Parent terms: is a altered RNA level; is a altered level of substance in cell during vegetative growth
Child terms with annotated genes: increased RNA level during vegetative growth (470); decreased RNA level during vegetative growth (317); altered RNA level during cellular response to phosphate starvation (10); altered RNA level during cellular response to iron ion starvation (7); altered RNA level during cellular response to copper ion starvation during vegetative growth (3); altered RNA level during cellular response to osmotic stress (2); altered level of stress responsive gene mRNA during vegetative growth (26); altered RNA level in mitochondrion (15); altered antisense RNA level during vegetative growth (30); altered level of translation gene mRNA during vegetative growth (3); altered rRNA or precursor level (30); altered snRNA or precursor level (5); altered snoRNA or precursor level (9); altered tRNA or precursor level (17); altered mature ncRNA level during vegetative growth (3)
